Set: Type 2 diabetes mellitus_Pancreas_GSE2470
Species: Homo sapiens
Database: Harmonizome dataset GEO Signatures of Differentially Expressed Genes for Diseases
Study: GSE2470
Link: http://www.ncbi.nlm.nih.gov/geo/query/acc.cgi?acc=GSE2470
Set type: disease perturbation
Association: gene-disease associations by differential expression of gene following disease perturbation
Measurement: gene expression by microarray

Increased expression (300):
DECR1 ETFDH POGLUT1 BDKRB2 PRPH2 ZNF362 MYLK2 SPTLC1 LCN2 MANBAL CREB1 PCM1 TMEM109 CTRC LHX5 EIF3D KHDRBS2 RPL9 SECISBP2L CP EIF1AD ANXA7 HMOX2 BUB3 MRPL36
UHRF2 A2M DSC2 FAM174A SLC26A5 MAPK8IP1 PNLIPRP1 URGCP PHB1 LIPT2 PCYT2 ACER2 ADAR FGG POP5 PPA2 GNG5 CLPS PTH SSRP1 TRIM33 TGM4 AIDA PTP4A2 MAP3K11
FAAH KCNS2 OGG1 FGF4 PPP2R2D ACADL HADHB SIRAL2 FBH1 SRP68 DLC1 VPS53 NT5M PPFIBP1 REEP4 GDF10 GPR20 ST8SIA1 MAST3 PRSS35 PAN3 PRMT2 ECH1 PYGB PSKH1
SYNJ2BP PMFBP1 STARD7 ETFA GLRX5 BNIP3 SLC25A13 ICA1 COX15 PSMA1 HMGCS2 FCF1 DTNBP1 CXXC4 TAOK2 LILRB4 UBE4A CHD6 FBLN2 KIDINS220 PHAX SNX14 PRKCD STAG3 PRR14L
INPP5J RPL5 FDX1 KCNC4 GLUD1 PRIM2 ALKBH2 GPR19 CPNE1 ASCC1 CPSF4 FBXO11 TNFRSF21 S1PR3 ACTR10 DNAJC3 ATP5PB INHBB PPCDC PRKAR1A CCDC51 PPIE RPS12 MAML1 ORC2
DNASE1 CD300A SLC27A1 ADPRH TIMCC RCOR2 RWDD1 FUNDC1 INPP5B TXNIP GLRX RNASE1 ZNF746 DDX19B GLIPR1 ANAPC11 GLCCI1 MARF1 SHANK2 BIRC2 HIP1R PIANP NFE2L1 ATAD2 MRPS25
MRPL44 ARID3B RAPH1 PRL BLVRA HGF L3MBTL2 TSEN15 CPT1A ZNF513 SYMPK C1QBP TMIGD1 NUDT6 MLYCD ALDOB RAB23 CDON ANAPC2 ANKRD37 UMPS ARF3 MRPS18A DIABLO SHANK1
PPAN P2RX2 NOP10 APOOL DEXI CYP8B1 EXOSC7 IRF3 PNISR IP6K2 TROAP POLR2E EPDR1 ZBTB48 SLC1A3 TMEM129 ASPN AP4B1 EFHD2 SMC3 RELT ENPEP RBM7 MTSS1 TRPM8
SLC52A2 PLAGL1 XPOT RET COQ8A KLF10 BAP1 SAYSD1 ACADS DTD1 GPSM2 POLB RPL26 ASRGL1 TCEA1 CUL1 CCL20 SEPTIN3 NCOR1 FAHD1 TTYH1 ATP1B1 ECHDC3 SLK MRPL34
RARG IL11RA SMAGP ZNF609 ECM1 CABIN1 PIK3R6 EXOC4 KCNH8 NAA15 RBM45 SNX4 MXD1 PFKP SOS2 RPL12 CDC42EP1 DRP2 ARPC4 SCARB1 USP47 BCL2L1 SLC28A1 AMHR2 GJB4
TRIB3 SDHA SEPTIN4 FUT4 RPL7A TPT1 H6PD PCBP4 GLS2 ZFP36L1 EDN1 PPAT SLC6A12 FAM114A1 KDM2A LSM2 RPS8 FAM53A GDF15 PLP2 TLK2 RXRB MMAA ELOA PRSS22
SF3B3 TIMM21 PAMR1 NUP205 TTC5 ADHFE1 LACTB2 ABCF1 RBM14 CDK5 COG2 LIG1 LMO7 ABCD3 NDRG2 PDHX MTX1 DCAF17 USP24 TMX2 BZW2 FOXJ1 PEF1 MADD SKAP2

Decreased expression (300):
MRPS24, PPFIBP2, PTPRS, OMD, ETNK2, LRRC8D, IER5, PSIP1, INSIG2, CERS2, SRD5A2, GNRH1, RNF166, BACE2, RASIP1, NUP58, CCKBR, DLGAP2, SOX4, ADH7, DPM3, AGTRAP, PRKAB1, DOCK8, FABP12,
BRD8, GOLM2, BMP15, ABCC6, LRRC14B, ADAP1, TRIM3, TNRC6A, DNAJC17, GTPBP2, SAT2, ENPP3, MAOB, ADK, DTD2, NEO1, SLC34A1, LENG8, DUSP9, SCARF2, CUZD1, PDIA2, LAMA3, FANCE, MAMDC2,
MAST2, PDE7A, SLC66A2, NICN1, TOP2A, SETD4, NR0B2, GRIA4, CRELD1, LRP11, ZNF346, BARD1, ZNF324, ARHGEF7, NIP7, HTR1D, PDRG1, FAM120C, ACRV1, RARB, ZFPM1, MSANTD3, POLR3H, MCM3, AP1S3,
COQ5, CHD2, MRPL28, PLD4, NDUFV1, SMARCD3, LAMA5, SYT3, SLC7A10, GRIN3B, SCN5A, HRH1, IGFBP5, SCAPER, ENY2, NGFR, DRG2, TMEM171, INPP4B, PROC, SLC13A1, EGLN2, VKORC1, PNMA8B, PPM1F,
GLS, RAPGEF1, METTL3, ABHD13, LAMC1, LARS1, HOXA11, KCNG3, PEX6, LRIT1, CFL2, DOHH, ELMOD1, LY6H, BAG5, PIGS, RYK, NTNG1, KCNH2, PALM, CPEB1, SHROOM1, PLLP, CDH2, MYO10,
PSTPIP1, PRRX1, PKD1, EPHA8, CHRNA4, THRAP3, FOLR2, SLC40A1, USP36, SCHIP1, TRAK1, MANEA, HYAL2, SS18, GLE1, AK1, TFF2, RIOK2, PNLIPRP2, IFNGR2, LAMP1, MYOM2, FUCA1, ZFHX2, SMPD1,
SYCP3, ACOT8, ERCC2, CEL, RSBN1, GHR, PIEZO2, ZC3HC1, ACCS, NOA1, MGST3, SLU7, XBP1, SYCP2, TNPO2, HUNK, TFPT, CDC16, RASA1, DHX38, NFS1, SLC2A1, TEX101, SLC22A17, DDR2,
SMG9, MRTFA, MATK, GOSR1, CAPN6, ACSM5, SARS1, NIPSNAP2, FAM171A2, H2BC8, PEX12, NSUN5, CD63, TUBA8, GJC2, TMEM42, ACTA1, GPATCH1, NOTCH2, RUNDC3A, ZNF317, CTC1, FIBP, HELLS, LZTS1,
POLR2I, RCBTB1, PPME1, UBTF, WDR46, RFX1, APBB2, GJB3, EMX2, CYBB, ADAM19, INS, SIX1, ENKD1, VSNL1, RPL7, TDP2, MAN2B1, ARL6IP6, FUCA2, TBX2, IL6, GRIP2, RASL11B, KCNJ11,
ROS1, TRADD, DIRAS1, PDZD2, LOC102723475, FBXL6, IL17D, PVR, DIS3L, HMMR, FLYWCH1, SMC5, HTR2B, KCTD10, FBXO32, ASZ1, HES5, SCG2, PCID2, FAHD2B, CCR2, HIGD1B, IQGAP3, VAV1, RFC1,
FABP3, TTC28, TECPR1, MYO9B, CRK, FGFR2, CLSTN1, BRCA2, NOL12, GMCL1, PPP3CC, CX3CR1, TENT2, SLC35A1, SNX6, TMEM158, MLLT1, CPE, ST8SIA3, TNFAIP2, SPTA1, GRXCR1, USP21, PROM1, FAT1,
SLC18A2, POLR2J, WFS1, SH3GLB2, RASGRP1, ARNT2, MFGE8, THTPA, ZEB1, TTI2, ZNF219, OXCT1, TCF19, CDCA4, AGAP2, DDX31, UBE2D1, ADCK5, SMAD7, LHX2, SRC, CRPPA, ODF2, REXO2, TMBIM6
